tRNA splicing, via endonucleolytic cleavage and ligation (GO:0006388)
Caenorhabditis elegans, WormEnrichr library Coexpression Predicted GO Biological Process 2018

Set type: genes predicted for the term from their co-expression with genes already linked to it

Genes (67):
- mrps-21 (Mitochondrial Ribosomal Protein, Small)
- mif-3 (MIF-like protein mif-3)
- josd-1 (ubiquitinyl hydrolase 1)
- mals-1 (Mitochondrial Assembly of ribosomal Large Subunit)
- psmd-9 (putative 26S proteasome non-ATPase regulatory subunit 9)
- slx-1 (Structure-specific endonuclease subunit SLX1 homolog)
- trx-4 (Thioredoxin)
- hpl-2 (Chromobox protein homolog hpl-2)
- phip-1 (Sex-regulated protein janus-B)
- eme-1 (Crossover junction endonuclease MUS81;ERCC4 domain-containing protein)
- htip-2 (Protein HTATIP2)
- kbp-2 (Mediator of RNA polymerase II transcription subunit 21)
- coq-4 (Ubiquinone biosynthesis protein coq-4, mitochondrial)
- idi-1 (isopentenyl-diphosphate Delta-isomerase)
- djr-1.1 (Glutathione-independent glyoxalase DJR-1.1)
- F49C12.11 (Translation machinery-associated protein 7 homolog)
- mutd-1 (Biogenesis of lysosome-related organelles complex 1 subunit 5)
- F44E2.6 (Peptide-methionine (R)-S-oxide reductase;putative methionine-R-sulfoxide reductase B)
- taf-13 (Transcription initiation factor TFIID subunit 13)
- arl-5 (ADP-ribosylation factor-like protein 5)
- let-49 (Mediator of RNA polymerase II transcription subunit 7)
- vps-22 (Vacuolar-sorting protein SNF8)
- sut-6 (FHA domain-containing protein)
- ubc-16 (Ubiquitin-conjugating enzyme E2 W)
- sftb-6 (Splicing factor 3B subunit 6-like protein)
- lgg-3 (Ubiquitin-like protein atg-12)
- F45G2.9 (rRNA methyltransferase 2, mitochondrial)
- rnp-3 (RRM domain-containing protein)
- spt-4 (Transcription elongation factor SPT4)
- M106.7 (DNA-directed RNA polymerase III subunit RPC9)
- tin-10 (Mitochondrial import inner membrane translocase subunit Tim10)
- tsen-34 (tRNA-intron lyase;tRNA_int_endo domain-containing protein)
- gfl-1 (YEATS domain-containing protein)
- bud-31 (Protein BUD31 homolog)
- lin-54 (CRC domain-containing protein;Protein lin-54)
- dnj-21 (Mitochondrial import inner membrane translocase subunit TIM14)
- ubh-2 (Ubiquitin carboxyl-terminal hydrolase)
- fndc-1 (FUN14 domain-containing protein fndc-1)
- dscc-1 (Sister chromatid cohesion protein DCC1)
- tpk-1 (thiamine pyrophosphokinase 1)
- exos-7 (Ribosomal RNA-processing protein 42)
- ndx-4 (Bis(5'-nucleosyl)-tetraphosphatase)
- lsm-1 (U6 snRNA-associated Sm-like protein LSm1)
- rfc-3 (Replication factor C subunit 3)
- psf-1 (putative DNA replication complex GINS protein PSF1)
- blos-2 (Biogenesis of lysosome-related organelles complex 1 subunit 2)
- rpb-9 (DNA-directed RNA polymerase II subunit rpb-9)
- immp-2 (Mitochondrial inner membrane protease subunit 2;Peptidase S26 domain-containing protein)
- popl-5 (Ribonuclease P/MRP protein subunit POP5)
- mrpl-23 (Large ribosomal subunit protein uL23m)
- cyn-10 (Peptidyl-prolyl cis-trans isomerase 10)
- mdt-31 (Mediator of RNA polymerase II transcription subunit 31)
- trpp-5 (Trafficking protein particle complex subunit 5)
- mdt-20 (Mediator of RNA polymerase II transcription subunit 20)
- lsm-6 (U6 snRNA-associated Sm-like protein LSm6)
- arv-1 (Protein ARV)
- mrg-1 (Mortality factor related protein 1)
- apc-11 (Anaphase-promoting complex subunit 11)
- ssup-72 (RNA polymerase II subunit A C-terminal domain phosphatase ssup-72)
- blos-1 (Biogenesis of lysosome-related organelles complex 1 subunit 1)
- popl-4 (Ribonuclease P protein subunit p29)
- lin-52 (Protein lin-52)
- C11D2.7 (PUA domain-containing protein)
- mxl-1 (Max-like protein 1)
- snr-5 (putative small nuclear ribonucleoprotein F)
- T20B12.7 (Anamorsin homolog)
- C49H3.4 (Sm domain-containing protein)
